Organism: Rattus norvegicus
Source: Gene Ontology annotations
Aspect: biological process
Evidence codes: IBA biological aspect of ancestor; IEA electronic annotation; ISO sequence orthology

Genes annotated directly (5):
- Gda (guanine deaminase): involved in, ISO
- Pnp (purine nucleoside phosphorylase): involved in, IBA
- Urad (ureidoimidazoline (2-oxo-4-hydroxy-4-carboxy-5-) decarboxylase): involved in, ISO
- Urah (urate (5-hydroxyiso-) hydrolase): involved in, IEA
- Xdh (xanthine dehydrogenase): involved in, ISO

GO term: deoxyguanosine catabolic process
The chemical reactions and pathways resulting in the breakdown of deoxyguanosine, a nucleoside consisting of the base guanine and the sugar deoxyribose.
Identifier: GO:0006161
Synonyms: deoxyguanosine breakdown; deoxyguanosine catabolism; deoxyguanosine degradation
Parent terms: is a 2'-deoxyribonucleoside catabolic process; is a purine deoxyribonucleoside catabolic process
